Organism: Mus musculus
Source: Gene Ontology annotations
Aspect: cellular component
Evidence codes: IBA biological aspect of ancestor; IEA electronic annotation; ISO sequence orthology; ISS sequence or structural similarity

Genes annotated directly (3):
- Pafah1b1 (platelet-activating factor acetylhydrolase, isoform 1b, subunit 1): part of, ISS; ISO; IEA
- Pafah1b2 (platelet-activating factor acetylhydrolase, isoform 1b, subunit 2): part of, ISS; IBA; ISO; IEA
- Pafah1b3 (platelet-activating factor acetylhydrolase, isoform 1b, subunit 3): part of, ISS; IBA; ISO; IEA

GO term: 1-alkyl-2-acetylglycerophosphocholine esterase complex
An enzyme complex composed of two catalytic alpha subunits, which form a catalytic dimer, and a non-catalytic, regulatory beta subunit; the catalytic dimer may be an alpha1/alpha1 or alpha2/alpha2 homodimer, or an alpha1/alpha2 heterodimer. Modulates the action of platelet-activating factor (PAF).
Identifier: GO:0008247
Synonyms: 2-acetyl-1-alkylglycerophosphocholine esterase complex; platelet-activating factor acetylhydrolase complex
Parent terms: is a catalytic complex
